Organism: Mus musculus
Source: miEAA, miRWalk GO mature

microRNAs (46):
- mmu-miR-200a-3p
- mmu-miR-301b-3p
- mmu-miR-34a-5p
- mmu-miR-7b-5p
- mmu-miR-19b-3p
- mmu-miR-30e-5p
- mmu-miR-34b-5p
- mmu-miR-128-3p
- mmu-miR-26a-5p
- mmu-miR-149-5p
- mmu-miR-190a-5p
- mmu-miR-182-5p
- mmu-miR-297a-5p
- mmu-miR-324-5p
- mmu-miR-15a-5p
- mmu-miR-92a-3p
- mmu-miR-429-3p
- mmu-miR-324-3p
- mmu-miR-425-5p
- mmu-miR-223-3p
- mmu-miR-122-5p
- mmu-miR-219a-5p
- mmu-miR-125b-5p
- mmu-miR-136-5p
- mmu-miR-466h-5p
- mmu-miR-9-5p
- mmu-miR-181a-5p
- mmu-miR-455-3p
- mmu-miR-200c-3p
- mmu-miR-17-5p
- mmu-miR-203-3p
- mmu-miR-486a-5p
- mmu-miR-23b-3p
- mmu-miR-141-3p
- mmu-miR-340-5p
- mmu-miR-139-5p
- mmu-let-7b-5p
- mmu-miR-24-3p
- mmu-miR-3960
- mmu-miR-503-5p
- mmu-miR-200b-3p
- mmu-miR-758-3p
- mmu-miR-541-5p
- mmu-miR-124-3p
- mmu-miR-326-3p
- mmu-miR-18a-5p

microRNA set: GO0007389 pattern specification process
